microRNA set: TGFBR1
Species: Gallus gallus
Database: miEAA, miRTarBase mature

microRNAs (2):
- gga-let-7a-5p
- gga-let-7b
